fructose metabolic process
Macaca mulatta, Gene Ontology annotations

The chemical reactions and pathways involving fructose, the ketohexose arabino-2-hexulose. Fructose exists in a open chain form or as a ring compound. D-fructose is the sweetest of the sugars and is found free in a large number of fruits and honey.

Identifier: GO:0006000
Synonyms: fructose metabolism
Parent terms: is a hexose metabolic process
Child terms with annotated genes: fructose catabolic process (2); fructose biosynthetic process (2)
Aspect: biological process
Evidence codes: IEA electronic annotation

Genes annotated directly: involved in, IEA (7):
KHK, A0A5F8ATV9, FBP2, ALDOA, ALDOB, EMILIN1, FBP1

Further genes annotated to more specific terms (3):
- TKFC (triokinase and FMN cyclase)
- SORD (sorbitol dehydrogenase)
- AKR1B1 (aldo-keto reductase family 1 member B)
